# Seckel syndrome 2

Organism: Homo sapiens
Source: Rat Genome Database disease ontology annotations
Evidence codes: EXP inferred from experiment; IAGP association of genotype and phenotype

A Seckel syndrome characterized by growth retardation, microcephaly with impaired intellectual development, and a characteristic facial appearance that has material basis in homozygous mutation in the RBBP8 gene on chromosome 18q11.

Genes annotated directly (2):
- RBBP8 (RB binding protein 8, endonuclease): EXP from CTD; IAGP from ClinVar; IAGP from OMIM; 3 more
- PCNT (pericentrin): EXP from CTD PMID:18174396

Identifier: DOID:0070013
Synonyms: bird-headed dwarfism 2; microcephalic primordial dwarfism 2; SCKL2; Seckel-type dwarfism 2
Parent terms: is a Seckel syndrome; is a microcephaly; is a Dwarfism
